Generalized elastolysis
Homo sapiens, Enrichr library DisGeNET

Set type: genes associated with a disease
Resource: https://www.disgenet.org

Genes (30):
FBLN5, B3GAT3, FBN1, IFT43, EZH2, ELN, B4GALT7, ATP6V0A2, SRD5A3, PYCR1, EFEMP2, B3GALT6, MEGF8, ATP7A, GGCX, LTBP4, SLC7A7, CD96, OSMR, RPS6KA3, SLC2A10, PTDSS1, RIN2, NBAS, MLXIPL,
WDR19, GSN, ALDH18A1, GORAB, CHST3
